Phenotype: decreased level of translation gene mRNA during vegetative growth
Species: Schizosaccharomyces pombe
Database: PomBase single-locus phenotype annotations
Description: A cell phenotype observed in the vegetative growth phase of the life cycle in which the amount of one or more translation RNAs measured in a cell is lower than normal (i.e. lower than observed in wild-type cells). Translation RNAs are transcribed from genes whose products are involved in translation.
Identifier: FYPO:0004711
Synonyms: decreased level of translation gene RNA during vegetative growth; decreased level of translation gene transcripts during vegetative growth; reduced level of translation gene mRNA during vegetative growth
Parent terms: is a decreased RNA level during vegetative growth; is a altered level of translation gene mRNA during vegetative growth

Genes whose perturbation gives this phenotype (2):
- teb1 (Myb family telomere binding protein): teb1-1 (amino_acid_mutation, Not assayed or wild type, transcript expression level) PMID:23314747
- zrt1 (high-affinity Zn(2+) transporter Zrt1): zrt1-W141->stop (partial_amino_acid_deletion, Not assayed or wild type, transcript expression level) PMID:18203864
